Organism: Mus musculus
Source: Gene Ontology annotations
Aspect: cellular component
Evidence codes: IBA biological aspect of ancestor; IDA direct assay

Genes annotated directly (3):
- Arpc1a (actin related protein 2/3 complex, subunit 1A): located in, IDA PMID:22553210
- Arpc2 (actin related protein 2/3 complex, subunit 2): located in, IDA PMID:22553210
- Plekho1 (pleckstrin homology domain containing O1): is active in, IBA | located in, IDA PMID:22553210

GO term: muscle cell projection membrane
The portion of the plasma membrane surrounding a muscle cell projection.
Identifier: GO:0036195
Parent terms: is a cell projection membrane; part of muscle cell projection
